Acne Vulgaris
Homo sapiens, DisGeNET, curated associations

UMLS: C0001144
Class: Disease or Syndrome

Associated genes (4):
- NLRP3 (NLR family pyrin domain containing 3): score 0.31; CTD; 1 papers
- MEFV (MEFV innate immunity regulator, pyrin): score 0.30; CTD; 1 papers
- PSTPIP1 (proline-serine-threonine phosphatase interacting protein 1): score 0.30; CTD; 1 papers
- NOD2 (nucleotide binding oligomerization domain containing 2): score 0.30; CTD; 1 papers
